RNA polymerase III type 1 promoter sequence-specific DNA binding
Sus scrofa, Gene Ontology annotations

Binding to a sequence of DNA that is a part of a type 1 promoter that controls transcription by RNA polymerase III. Type 1 promoters are found in 5S rRNA genes, downstream of the transcription start site within the sequence of the mature RNA, and require TFIIIA for recognition.

Identifier: GO:0001002
Parent terms: is a RNA polymerase III cis-regulatory region sequence-specific DNA binding; is a 5S rDNA binding
Aspect: molecular function
Evidence codes: IBA biological aspect of ancestor; IEA electronic annotation

Genes annotated directly (2):
- GTF3C2 (general transcription factor IIIC subunit 2): contributes to, IBA
- MTOR (mechanistic target of rapamycin kinase): enables, IEA
